Organism: Homo sapiens
Source: ChEA3 tissue library, lung
Content: genes co-expressed with the factor in samples of this tissue

Co-expressed genes (300):
MRPL22 PSMA2 BUD31 MRPL13 PSMB1 HIKESHI COXFA4 LSM6 SNRPC OCIAD2 PSMA1 CAPZA2 PSMB3 NAA20 C11orf98 MRPL54 NEDD8 GRPEL1 WDR83OS NDUFB7 NDUFB9 MRPL36 PSMA7 ISCA2 THYN1
EEF1E1 METTL5 MRPL50 PSPHP1 UQCR11 NDUFB6 NDUFB3 MRPS18C ANAPC11 RP11-208G20.2 MRPS24 QDPR SFT2D1 NDUFA13 EIF6 AK6 ZNRD2 COA3 RPL36AL PPIAP21 SELENOH NDUFAB1 NCBP2AS2 MRPL32 PSMA3
PDCD6 RPL7P32 DPY30 ANAPC10 GEMIN7 RP11-270C12.3 LSM5 BANF1 UQCRQ DAD1 NDUFC1 POLR2G SNRPD2 TFPT RP11-240B13.2 EXOSC8 MICOS13 PAK1IP1 MRPL15 RPP21 HINT2 RPA3 SPCS2 ARL4A UCHL3
ATP5PO RP11-646D13.1 MRPL34 RPL7P6 NXT1 MYDGF POLR2K PBDC1 MRPL27 PEX3 AIMP2 PLGRKT TRMT112 UQCC4 MED10 MRPL21 PSMB6 CIAO2A CCDC167 PFDN1 NOSIP PDZD11 GTF3A TRAPPC4 SIVA1
NOP16 RPL7P44 RPP40 SDCBP C19orf53 TOMM6 PYURF TIMM10 SDHD SLC67A1-AS UQCC3 NGDN SBDSP1 ADIRF TGDS NDUFA11 MPHOSPH6 RHEB H3-3B FDX2 MRPL57 ATP5MC1 MDP1 MT-CYB DGUOK
STYXL1 TMEM216 LSM2 TMEM208 NOL7 CHMP2A LAMTOR5 EXOSC1 POMP ALG5 MTHFS RPL7P47 SBDS NUDT1 MRPL58 TMEM126A SDHAF3 BEX5 NDUFB10 NDUFA1 TMEM230 MKKS SLIRP PSME2 TMEM242
ANAPC13 ATRAID LAGE3 TAF9 PSMC1P1 MRPS7 SKP1 SEM1 MRPL39 PTS RPL26L1 CLIC1 TRAPPC2B RPF2 UNC50 CD163L1 TTC1 TXNL1 NDUFB8 KRABD1 REXO2 CHCHD7 MPC1 LAMTOR2 MDH1
POLR1F PET100 SRP14 COX16 DUSP23 H2AZ1 CYCS MCTS1 STAG3L4 SLC25A5 COMMD5 PDCD5 COX6C STEAP1B IFTAP PSMB2 EIF3M NME1 MTERF3 BUD23 ROMO1 TMEM205 DYNLT1 TIMM21 DBNDD2
COPE PSMD10 PSENEN NDUFA8 C1GALT1C1 PMS2P10 TP53RK PSMC2 COMMD8 DNAJC19 NUBP1 TMSB10P1 MRPS12 YAE1 ECE2 COMMD3 CH17-13I23.3 NDUFS8 TMSB4XP2 HAUS7 AC024592.12 COPS8 EXOSC4 DCAF13 EXOSC5
PRSS3 ZNG1B BID BOLA3 LTV1 NDUFS3 PSMC6 SURF2 MRPL1 EIF4EBP1 SEPTIN7 COMMD9 STRA13 NUDCD2 SAP18 MRPS14 GADD45GIP1 LCMT1 VTA1 CTD-3035D6.1 TMEM147 COMMD1 POLR1H SSBP1 HIGD2A
FAUP1 CKS2 MRPL55 TOMM5 DEMA1 FAU TMEM126B ATP5PF MRPS9 CDA ACP1 FAM32A RP11-391L3.5 PTPMT1 NDUFA12 PSMA5 NHP2 TNFRSF6B ARL2 BIK TIMM8A HSBP1L1 GGCT TXNDC9 ATP5MJ
COX6B1 UBL5 ABITRAM NDUFB4 CDKN3 TH ARL16 TCEAL8 CFAP20 ZSCAN16 PARK7 ASF1A SEC61B RP11-613M5.2 ENY2 MRPL40 PIH1D1 MRPL18 HUS1 TMEM179B SF3B5 SUMO1 PSMD13 LSM7 COX5B

Transcription factor: ZNF706 (zinc finger protein 706)
